retinitis pigmentosa 58
Rattus norvegicus, Alliance of Genome Resources disease annotations

A retinitis pigmentosa that has material basis in mutation in the ZNF513 gene on chromosome 2p23.

Identifier: DOID:0110362
Synonyms: RP58; ZNF513-RELATED CONDITION
Parent terms: is a retinitis pigmentosa
Evidence codes: IEA electronic annotation

Associated genes (1):
- Zfp513 (zinc finger protein 513): implicated via orthology, IEA based on ZNF513 (Hsa)
